Organism: Homo sapiens
Source: Enrichr library PFOCR Pathways 2023
Set type: genes read from a pathway figure of a published paper
Resource: https://pfocr.wikipathways.org/

Genes (9):
GSK3B, APC, TLR4, TIRAP, TRAF6, IRAK1, MYD88, IRAK4, LBP

Gene set: PMC4332439 F7
Study: PMC4332439
